# islet

Organism: Danio rerio
Source: ZFIN single-gene phenotypes, by affected structure or process
Aspect: zebrafish anatomy

Portion of tissue composed of a group of cells in the pancreas producing insulin, glucagon and somatostatin. Part of the endocrine pancreas.

Genes whose perturbation gives this phenotype (8):
- aldh1a2 (aldehyde dehydrogenase 1 family, member A2): (absent) aldh1a2<i26/i26> ZDB-PUB-110907-35
- cftr (CF transmembrane conductance regulator): (disorganized) cftr<pd1049/pd1049>; gz15Tg; m1018Tg ZDB-PUB-150117-5; (decreased size) cftr<pd1049/pd1049>; gz15Tg; m1018Tg ZDB-PUB-150117-5; (increased amount) cftr<pd1049/pd1049>; gz15Tg; m1018Tg ZDB-PUB-150117-5
- dachb (dachshund b): (cell decreased amount) AB + MO1-dachb + MO4-tp53 ZDB-PUB-210116-9; (shape) AB + MO1-dachb + MO4-tp53 ZDB-PUB-210116-9; (cell decreased amount) AB + MO2-dachb + MO4-tp53 ZDB-PUB-210116-9; 3 more
- hnf1ba (HNF1 homeobox Ba): (disorganized) hnf1ba<s430/s430>; jh1Tg ZDB-PUB-130708-26
- lpar3 (lysophosphatidic acid receptor 3): (hyperplastic) lpar3<cy52/cy52> ZDB-PUB-191114-10
- septin15 (septin 15): (cell differentiation decreased process quality) jh1Tg + MO1-septin15 ZDB-PUB-160427-3
- smo (smoothened, frizzled class receptor): (absent) smo<m841/m841> ZDB-PUB-110907-35
- tdgf1 (teratocarcinoma-derived growth factor 1): (absent) tdgf1<m134/m134> ZDB-PUB-110907-35

Further genes annotated to more specific terms (11):
- dhps (deoxyhypusine synthase)
- fhl1b (four and a half LIM domains 1b)
- foxn3 (forkhead box N3)
- gcgra (glucagon receptor a)
- gcgrb (glucagon receptor b)
- hhex (hematopoietically expressed homeobox)
- ins (preproinsulin)
- mnx1 (motor neuron and pancreas homeobox 1)
- pdx1 (pancreatic and duodenal homeobox 1)
- shha (sonic hedgehog signaling molecule a)
- sox9b (SRY-box transcription factor 9b)

Identifier: ZFA:0005755
Parent terms: is a anatomical entity; is a portion of tissue; part of endocrine pancreas
Child terms with annotated genes: primary islet (11); secondary islet (2)
